microRNA set: AACUUCC
Species: Mus musculus
Database: miEAA, miRBase Seed family mature

microRNAs (1):
- mmu-miR-6915-3p
